microRNA set: negative regulation of leukocyte migration (GO:0002686)
Species: Homo sapiens
Database: miEAA, GO Annotations indirect mature

microRNAs (89):
hsa-miR-1-3p, hsa-miR-1183, hsa-miR-122-5p, hsa-miR-1229-5p, hsa-miR-124-3p, hsa-miR-128-3p, hsa-miR-1291, hsa-miR-142-3p, hsa-miR-148b-3p, hsa-miR-16-5p, hsa-miR-196a-5p, hsa-miR-197-5p, hsa-miR-2110, hsa-miR-216a-3p, hsa-miR-218-5p, hsa-miR-24-3p, hsa-miR-26b-5p, hsa-miR-31-5p, hsa-miR-3126-5p, hsa-miR-3132, hsa-miR-3135b, hsa-miR-3144-5p, hsa-miR-3150a-3p, hsa-miR-3180-5p, hsa-miR-3191-3p,
hsa-miR-3199, hsa-miR-335-5p, hsa-miR-3612, hsa-miR-3652, hsa-miR-3665, hsa-miR-3667-3p, hsa-miR-3681-3p, hsa-miR-423-5p, hsa-miR-4300, hsa-miR-4430, hsa-miR-4443, hsa-miR-4446-3p, hsa-miR-4448, hsa-miR-4451, hsa-miR-4487, hsa-miR-4492, hsa-miR-4498, hsa-miR-450a-2-3p, hsa-miR-4515, hsa-miR-4651, hsa-miR-4652-5p, hsa-miR-4691-5p, hsa-miR-4721, hsa-miR-5001-5p, hsa-miR-5008-5p,
hsa-miR-5193, hsa-miR-520a-5p, hsa-miR-525-5p, hsa-miR-5586-3p, hsa-miR-5590-5p, hsa-miR-5591-5p, hsa-miR-608, hsa-miR-650, hsa-miR-657, hsa-miR-660-3p, hsa-miR-6726-5p, hsa-miR-6734-3p, hsa-miR-6749-3p, hsa-miR-6751-5p, hsa-miR-6752-5p, hsa-miR-6756-5p, hsa-miR-6758-5p, hsa-miR-6763-5p, hsa-miR-6766-5p, hsa-miR-6769a-5p, hsa-miR-6769b-5p, hsa-miR-6775-3p, hsa-miR-6792-3p, hsa-miR-6800-5p, hsa-miR-6803-5p,
hsa-miR-6810-5p, hsa-miR-6835-5p, hsa-miR-6842-5p, hsa-miR-6856-5p, hsa-miR-6857-5p, hsa-miR-6873-5p, hsa-miR-6875-5p, hsa-miR-7110-5p, hsa-miR-762, hsa-miR-7845-5p, hsa-miR-7976, hsa-miR-8052, hsa-miR-920, hsa-miR-92a-1-5p
